Organism: Homo sapiens
Source: Probes & Drugs

Targets (7):
- CYP3A4 (cytochrome P450 family 3 subfamily A member 4): biochemical pActivity 5.52
- PDE10A (phosphodiesterase 10A): biochemical pActivity 4.46
- PDE11A (phosphodiesterase 11A): biochemical pActivity 6.75; cellular pActivity 6.75
- PDE4A (phosphodiesterase 4A): biochemical pActivity 4.16
- PDE5A (phosphodiesterase 5A): biochemical pActivity 4.37
- PDE6C (phosphodiesterase 6C): biochemical pActivity 4.6
- PDE7A (phosphodiesterase 7A): biochemical pActivity 4.37

Compound: PD218934
